Organism: Mus musculus
Source: MSigDB 2026.2.Mm, Mammalian Phenotype Ontology

Members (5):
Abca12, Aloxe3, St14, Pnpla1, Cers3

Gene set: MP_IMPAIRED_STRATUM_CORNEUM_DESQUAMATION
dysregulated shedding of the outermost layer of corneocytes, affecting the integrity and thickness of the stratum corneum; may result in xerotic and ichthyotic conditions
Exact source: MP:0009597
